Organism: Homo sapiens
Source: GenCC gene-disease validity submissions

Genes (2):
- POLR3A (RNA polymerase III subunit A): moderate (autosomal dominant, PanelApp Australia) PMID:31637490
- POLR3C (RNA polymerase III subunit C): moderate (autosomal dominant, PanelApp Australia) PMID:28783042

Disease: varicella zoster infection
Identifier: MONDO:0005608
